LPCAT3
Homo sapiens, miEAA, miRTarBase mature

microRNAs (46):
- hsa-let-7b-5p
- hsa-miR-124-3p
- hsa-miR-1275
- hsa-miR-1343-5p
- hsa-miR-185-5p
- hsa-miR-198
- hsa-miR-3127-3p
- hsa-miR-3150a-3p
- hsa-miR-3175
- hsa-miR-328-3p
- hsa-miR-3613-3p
- hsa-miR-3679-3p
- hsa-miR-3714
- hsa-miR-3910
- hsa-miR-4257
- hsa-miR-4306
- hsa-miR-4327
- hsa-miR-4525
- hsa-miR-4644
- hsa-miR-4665-5p
- hsa-miR-4723-5p
- hsa-miR-4794
- hsa-miR-5010-5p
- hsa-miR-5011-3p
- hsa-miR-506-3p
- hsa-miR-515-5p
- hsa-miR-519d-5p
- hsa-miR-519e-5p
- hsa-miR-561-3p
- hsa-miR-5695
- hsa-miR-5698
- hsa-miR-6069
- hsa-miR-625-5p
- hsa-miR-664a-5p
- hsa-miR-6731-5p
- hsa-miR-6756-3p
- hsa-miR-6763-5p
- hsa-miR-6825-5p
- hsa-miR-6826-3p
- hsa-miR-6847-5p
- hsa-miR-6870-5p
- hsa-miR-7111-5p
- hsa-miR-8085
- hsa-miR-874-5p
- hsa-miR-939-5p
- hsa-miR-98-5p
